Organism: Mus musculus
Source: miEAA, GO Annotations indirect mature

microRNAs (2):
- mmu-miR-743a-3p
- mmu-miR-743b-3p

microRNA set: otolith morphogenesis (GO:0032474)
